Organism: Rattus norvegicus
Source: Alliance of Genome Resources disease annotations
Evidence codes: IEA electronic annotation

Associated genes (1):
- Lmnb2 (lamin B2): implicated via orthology, IEA based on LMNB2 (Hsa)

Disease: progressive myoclonus epilepsy 9
A progressive myoclonus epilepsy characterized by childhood-onset severe myoclonic and tonic-clonic seizures and early-onset ataxia that has material basis in homozygous or compound heterozygous mutation in the LMNB2 gene on chromosome 19p13.3.
Identifier: DOID:0111450
Synonyms: EMP9; EPM9; PME type 9; progressive myoclonic epilepsy 9; progressive myoclonic epilepsy due to LMNB2 deficiency; progressive myoclonic epilepsy type 9
Parent terms: is a autosomal recessive disease; is a progressive myoclonus epilepsy
